# endothelial tube morphogenesis

Organism: Gallus gallus
Source: Gene Ontology annotations
Aspect: biological process
Evidence codes: IEA electronic annotation; ISS sequence or structural similarity

The process in which the anatomical structures of a tube are generated and organized from an endothelium. Endothelium refers to the layer of cells lining blood vessels, lymphatics, the heart, and serous cavities, and is derived from bone marrow or mesoderm. Corneal endothelium is a special case, derived from neural crest cells.

Genes annotated directly (2):
- BSG (basigin): involved in, ISS
- CTNNB1 (catenin beta 1): involved in, IEA

Further genes annotated to more specific terms (2):
DLL4 RBPJ

Identifier: GO:0061154
Parent terms: is a morphogenesis of an endothelium; is a epithelial tube morphogenesis
Child terms with annotated genes: blood vessel lumenization (2)
